Organism: Gallus gallus
Source: Gene Ontology annotations
Aspect: biological process
Evidence codes: IDA direct assay; IMP mutant phenotype

Genes annotated directly (1):
- SHH (sonic hedgehog): involved in, IMP PMID:10524628; IDA PMID:9187149

GO term: fibroblast growth factor production
The appearance of a fibroblast growth factor due to biosynthesis or secretion following a cellular stimulus, resulting in an increase in its intracellular or extracellular levels.
Identifier: GO:0090269
Parent terms: is a cytokine production
